Organism: Caenorhabditis elegans
Source: Gene Ontology annotations
Aspect: molecular function
Evidence codes: IBA biological aspect of ancestor

Genes annotated directly (3):
- F35H10.10 (G-protein coupled receptors family 3 profile domain-containing protein): enables, IBA
- mgl-2 (G-protein coupled receptors family 3 profile domain-containing protein): enables, IBA
- mgl-3 (G-protein coupled receptors family 3 profile domain-containing protein): enables, IBA

Further genes annotated to more specific terms (2):
C30A5.10 mgl-1

GO term: adenylate cyclase inhibiting G protein-coupled glutamate receptor activity
Combining with glutamate and transmitting the signal across the membrane by activating the alpha-subunit of an associated heterotrimeric G-protein complex to inhibit downstream adenylate cyclase activity.
Identifier: GO:0001640
Synonyms: adenylyl cyclase inhibiting metabotropic glutamate receptor activity
Parent terms: is a G protein-coupled glutamate receptor activity
Child terms with annotated genes: group II metabotropic glutamate receptor activity (2)
